GO term: vitamin A biosynthetic process
Species: Homo sapiens
Database: Gene Ontology annotations
Description: The chemical reactions and pathways resulting in the formation of any of the vitamin A compounds, retinol, retinal (retinaldehyde) and retinoic acid. Animals cannot synthesize vitamin A de novo, but form it through oxidative cleavage of carotenoids.
Identifier: GO:0035238
Synonyms: vitamin A anabolism; vitamin A biosynthesis; vitamin A formation; vitamin A synthesis
Parent terms: is a vitamin A metabolic process; is a diterpenoid biosynthetic process; is a fat-soluble vitamin biosynthetic process
Aspect: biological process
Evidence codes: NAS non-traceable author statement

Genes annotated directly (1):
- BCO1 (beta-carotene oxygenase 1): involved in, NAS PMID:15983114
